# AC-100,DENTONIN

Organism: Homo sapiens
Source: DGIdb

Targets (4):
- PTGER1 (prostaglandin E receptor 1): TdgClinicalTrial
- PTGER2 (prostaglandin E receptor 2): TdgClinicalTrial
- PTGER3 (prostaglandin E receptor 3): TdgClinicalTrial
- PTGER4 (prostaglandin E receptor 4): TdgClinicalTrial
